protein farnesyltransferase complex
Drosophila melanogaster, Gene Ontology annotations

A protein complex that possesses protein farnesyltransferase activity.

Identifier: GO:0005965
Parent terms: is a transferase complex; part of cytoplasm
Aspect: cellular component
Evidence codes: IBA biological aspect of ancestor; IEA electronic annotation

Genes annotated directly (2):
- Fntb (Farnesyl transferase beta subunit): part of, IEA; IBA
- Fnta (Farnesyl transferase alpha subunit): part of, IBA
